# Grueneberg ganglion

Organism: Mus musculus
Source: Alliance of Genome Resources curated wild-type expression
Aspect: anatomical structure

Genes expressed here (16):
- Dmrta2 (doublesex and mab-3 related transcription factor like family A2): (TS26, RNA in situ) PMID:41630050
- Taar7d (trace amine-associated receptor 7D): (TS27, RNA in situ) PMID:17556730; (TS28, RNA in situ) PMID:17556730; 1 more
- Taar2 (trace amine-associated receptor 2): (TS28, RT-PCR) PMID:17556730; (TS27, RNA in situ) PMID:17556730
- Gucy2g (guanylate cyclase 2g): (TS28, RNA in situ) PMID:27243442
- Slc8a3 (solute carrier family 8 (sodium/calcium exchanger), member 3): (TS28, immunohistochemistry) PMID:17311327
- Nrp2 (neuropilin 2): (TS28, knock-in reporter) PMID:16307607
- Gnai1 (G protein subunit alpha i1): (TS27, RNA in situ) PMID:17556730
- Emx1 (empty spiracles homeobox 1): (TS28, RNA in situ) PMID:27243442
- Taar5 (trace amine-associated receptor 5): (TS28, RT-PCR) PMID:17556730; (TS27, RNA in situ) PMID:17556730
- Taar6 (trace amine-associated receptor 6): (TS27, RNA in situ) PMID:17556730; (TS28, RT-PCR) PMID:17556730; 1 more
- Vmn2r1 (vomeronasal 2, receptor 1): (TS27, RNA in situ) PMID:17556730; (TS28, RNA in situ) PMID:17556730
- Taar7a (trace amine-associated receptor 7A): (TS28, RT-PCR) PMID:17556730; (TS27, RNA in situ) PMID:17556730; 1 more
- Slc8a1 (solute carrier family 8 (sodium/calcium exchanger), member 1): (TS28, immunohistochemistry) PMID:17311327
- Slc8a2 (solute carrier family 8 (sodium/calcium exchanger), member 2): (TS28, immunohistochemistry) PMID:17311327
- Taar4 (trace amine-associated receptor 4): (TS27, RNA in situ) PMID:17556730; (TS28, RT-PCR) PMID:17556730
- Omp (olfactory marker protein): (TS28, knock-in reporter) PMID:16307607; (TS28, immunohistochemistry) PMID:17311327; 6 more

Identifier: EMAPA:35765
Parent terms: part of septal olfactory organ
